# MP_SMALL_PETROSAL_GANGLION

Organism: Mus musculus
Source: MSigDB 2026.2.Mm, Mammalian Phenotype Ontology

reduced size of the lower group of sensory neuron cell bodies associated with the glossopharyngeal nerve

Members (10):
Bdnf, Chrd, Erbb3, Gfra1, Nrg1, Ntf3, Ntf5, Ntrk2, Ntrk3, Phox2a

Exact source: MP:0001085
